# Hypoautofluorescent retinal lesion

Organism: Homo sapiens
Source: Human Phenotype Ontology gene annotations

Decreased amount of autofluorescence in the retina as ascertained by fundus autofluorescence imaging.

Genes with this phenotype in their diseases (7):
- CLN3 (CLN3 lysosomal/endosomal transmembrane protein, battenin): retinitis pigmentosa 101 (OMIM:621548, 23/24)
- CWC27 (CWC27 spliceosome associated cyclophilin): metaphyseal chondrodysplasia-retinitis pigmentosa syndrome (OMIM:250410)
- IDH3G (isocitrate dehydrogenase (NAD(+)) 3 non-catalytic subunit gamma): retinitis pigmentosa 99 (OMIM:301148, 1/2)
- FSD1L (fibronectin type III and SPRY domain containing 1 like): Retinitis pigmentosa 109 (OMIM:621656, 4/4)
- TLCD3B (TLC domain containing 3B): cone-rod dystrophy 22 (OMIM:619531, 2/4)
- TBC1D32 (TBC1 domain family member 32): retinitis pigmentosa 100 (OMIM:621280, 2/2)
- SAMD7 (sterile alpha motif domain containing 7): macular dystrophy with or without cone dysfunction (OMIM:620762, 7/8)

Further genes annotated to more specific terms (6):
- CFH (complement factor H)
- CFI (complement factor I)
- EFEMP1 (EGF-like fibulin extracellular matrix protein 1)
- KIZ (kizuna centrosomal protein)
- RPGR (retinitis pigmentosa GTPase regulator)
- UBAP1L (ubiquitin associated protein 1 like)

Identifier: HP:0025159
Synonyms: Hypo-autofluorescent retinal lesion
Parent terms: is a Abnormal fundus autofluorescence imaging
Child terms with annotated genes: Hypoautofluorescent macular lesion (5); Perifoveal hypoautofluorescence (2)
